# HDAC6 (histone deacetylase 6) (part 1 of 3)

Organism: Homo sapiens
Source: GTRD 20.06
Method: at least one ChIP-seq meta-cluster of the factor in the promoter, -1000 to +100 bp from the transcription start site

Bound genes (6854):
A1BG, A1BG-AS1, AAAS, AACS, AADAT, AAMDC, AAR2, AARS2, AASDH, AATF, ABCA11P, ABCA17P, ABCA3, ABCA5, ABCA9, ABCB10, ABCB6, ABCB8, ABCC10, ABCD4, ABCE1, ABCF1, ABCF2, ABCG2, ABHD10,
ABHD11, ABHD13, ABHD2, ABHD3, ABHD5, ABI1, ABL1, ABR, ABRA, ABT1, ABTB2, AC000067.1, AC001226.1, AC002310.4, AC002470.1, AC002472.1, AC004461.2, AC004466.2, AC004839.2, AC005046.1, AC005180.1, AC005324.5, AC005332.4, AC005342.1, AC005342.2,
AC005381.1, AC005486.1, AC005523.1, AC005540.1, AC005746.2, AC005901.1, AC006058.3, AC006116.9, AC006238.1, AC006547.2, AC007029.1, AC007384.1, AC007405.2, AC007405.3, AC007556.1, AC007563.2, AC007637.1, AC007639.1, AC007663.3, AC008060.2, AC008403.3, AC008443.4, AC008572.1, AC008686.1, AC008735.1,
AC008738.5, AC008760.2, AC008763.1, AC008764.7, AC008825.1, AC008897.2, AC009061.1, AC009065.7, AC009126.1, AC009229.1, AC009309.1, AC009365.4, AC009403.2, AC009487.1, AC009487.3, AC009812.1, AC009961.1, AC010271.2, AC010654.1, AC010761.2, AC010997.3, AC011005.4, AC011396.3, AC011468.5, AC011483.1,
AC012181.2, AC012313.7, AC012313.9, AC012370.1, AC012442.2, AC012485.1, AC012506.2, AC012615.1, AC012676.3, AC013286.1, AC013565.3, AC015688.6, AC015726.2, AC015795.1, AC015802.4, AC015849.2, AC015912.3, AC016027.1, AC016152.1, AC016257.1, AC016598.1, AC016700.3, AC016738.1, AC016831.1, AC016831.6,
AC018695.2, AC019131.1, AC019211.1, AC020765.2, AC021188.1, AC021678.2, AC022098.2, AC022098.4, AC022182.1, AC022364.1, AC022509.3, AC022893.3, AC023310.4, AC025048.1, AC025178.1, AC025287.2, AC026191.1, AC026202.2, AC026202.3, AC026471.1, AC027644.3, AC034102.3, AC034226.1, AC040914.1, AC048387.1,
AC051619.8, AC053503.5, AC055811.3, AC064807.3, AC068672.1, AC068790.6, AC069213.1, AC073263.2, AC073896.4, AC074032.1, AC074044.1, AC074099.1, AC074212.1, AC078846.1, AC079305.1, AC080013.5, AC083880.1, AC084082.1, AC084864.1, AC087239.1, AC087257.1, AC087280.2, AC087289.2, AC090360.1, AC090527.3,
AC090607.5, AC090630.1, AC090912.1, AC090970.2, AC092171.4, AC092807.3, AC092944.1, AC093512.1, AC093726.1, AC093904.1, AC096649.1, AC097358.2, AC097478.2, AC097478.3, AC099066.1, AC099684.3, AC103591.3, AC103876.1, AC103925.1, AC104123.1, AC104187.1, AC104389.5, AC105020.6, AC105105.3, AC105345.1,
AC106028.2, AC106738.1, AC106739.1, AC106795.3, AC106874.1, AC107373.2, AC108002.1, AC108134.2, AC108693.2, AC109809.1, AC110769.2, AC112220.2, AC114956.1, AC114956.3, AC116021.1, AC116366.1, AC117394.2, AC118553.1, AC126407.1, AC127496.3, AC130343.2, AC131212.1, AC132872.1, AC133065.1, AC133550.3,
AC134349.1, AC134772.1, AC135048.3, AC135178.4, AC136475.9, AC137590.2, AC137630.3, AC139493.2, AC139887.1, AC142472.1, AC145207.2, AC145285.3, AC239868.3, AC243585.2, AC243960.1, AC245014.1, AC245014.3, AC245052.1, AC245884.9, ACADM, ACADSB, ACADVL, ACAP2, ACAT1, ACAT2,
ACBD3, ACBD5, ACCS, ACE, ACIN1, ACLY, ACOT8, ACOX1, ACOX3, ACP2, ACP5, ACSL3, ACSS2, ACSS3, ACTA1, ACTG1, ACTG1P25, ACTL6A, ACTR10, ACTR1B, ACTR2, ACTR3, ACTR3C, ACVR1, ACVR1B,
ACVR2B, ACVR2B-AS1, ACY3, ACYP1, ACYP2, ADA, ADA2, ADAM10, ADAM18, ADAM22, ADAMTS10, ADAMTS14, ADAMTS16, ADAMTS16-DT, ADAMTS18, ADAMTS19, ADAMTS4, ADAMTS7P3, ADAMTS7P4, ADAMTSL4, ADARB1, ADAT1, ADAT2, ADCK1, ADCY10,
ADD2, ADGRA3, ADGRB3, ADGRF3, ADGRG6, ADGRL1-AS1, ADH5, ADHFE1, ADIPOR2, ADK, ADNP, ADORA1, ADORA3, ADPGK, ADPRHL1, ADPRS, ADRA1D, ADRA2C, ADRB1, ADSL, AF001550.1, AF129075.2, AF129408.1, AFAP1L2, AFDN,
AFF1, AFF3, AFG2A, AFG2B, AFG3L2, AGAP3, AGBL3, AGBL5, AGBL5-AS1, AGK, AGK-DT, AGL, AGO1, AGO3, AGPAT1, AGPAT3, AGPAT5, AGRN, AGXT, AHCTF1, AHCYL1, AHI1, AHI1-DT, AHNAK, AHSA1,
AHSA2P, AIF1L, AIG1, AIMP1, AIMP2, AJ003147.1, AK2, AK4, AK6, AK7, AKAP1, AKAP13, AKAP17A, AKAP3, AKAP9, AKIRIN2, AKR1A1, AKR1B1, AKR1D1, AKR7A2, AKT3, AKTIP, AL008719.1, AL008723.1, AL020996.1,
AL022313.2, AL022328.3, AL031123.2, AL031432.3, AL031665.2, AL049780.2, AL109614.1, AL109811.4, AL118558.3, AL121757.3, AL121944.1, AL132642.1, AL132655.3, AL135905.1, AL136131.2, AL136301.1, AL137060.3, AL137802.2, AL137856.1, AL138831.1, AL138831.2, AL138966.2, AL139099.4, AL139286.2, AL157400.5,
AL157904.1, AL160291.1, AL161937.1, AL353708.1, AL353771.1, AL355483.3, AL356130.2, AL356488.2, AL357314.1, AL359258.2, AL359710.1, AL359878.1, AL360012.1, AL360268.1, AL360270.3, AL365181.4, AL365273.1, AL365436.2, AL391069.3, AL391863.2, AL445193.2, AL449423.1, AL450344.2, AL451007.2, AL451085.1,
AL512625.2, AL513165.1, AL590714.1, AL592211.1, AL596087.3, AL645608.1, AL645924.1, AL691403.2, AL807752.2, ALDH16A1, ALDH1A2, ALDH1A3, ALDH1A3-AS1, ALDH1L1, ALDH1L1-AS2, ALDH2, ALDH3A2, ALDH4A1, ALDOA, ALDOC, ALG1, ALG2, ALG5, ALG8, ALKAL2,
ALKBH1, ALKBH5, ALKBH7, ALOX15, ALPK2, ALX4, ALYREF, AMACR, AMD1, AMDHD1, AMDHD2, AMOTL2, AMZ2, AMZ2P1, ANAPC1, ANAPC10, ANAPC11, ANAPC16, ANAPC2, ANAPC4, ANAPC5, ANAPC7, ANG, ANGEL2, ANGPTL2,
ANGPTL4, ANGPTL6, ANKAR, ANKDD1A, ANKEF1, ANKFY1, ANKH, ANKIB1, ANKLE2, ANKMY1, ANKRD11, ANKRD13D, ANKRD17, ANKRD20A3P, ANKRD24, ANKRD28, ANKRD33B, ANKRD33BP1, ANKRD34A, ANKRD36, ANKRD36B, ANKRD36BP2, ANKRD36C, ANKRD37, ANKRD46,
ANKRD49, ANKRD53, ANKRD54, ANKS1B, ANKZF1, ANLN, ANO1, ANO10, ANO4, ANP32E, ANTKMT, ANXA2R, ANXA3, ANXA5, AP000347.2, AP000547.3, AP000769.2, AP000894.4, AP000915.2, AP001160.3, AP001178.1, AP001267.1, AP001267.2, AP001269.4, AP001363.2,
AP001437.1, AP001628.1, AP002360.3, AP002433.1, AP003068.1, AP003396.3, AP003419.2, AP003717.1, AP005329.3, AP1G1, AP1M1, AP3B1, AP3B2, AP3D1, AP3M1, AP3S1, AP3S2, AP4B1, AP4E1, AP5S1, APBB2, APBB3, APC, APC2, APEX1,
API5, APIP, APLP2, APMAP, APOBEC3C, APOBEC3D, APOM, APP, APP-DT, APPBP2, APTX, AQP11, AQR, AREG, ARF1, ARF4, ARF5, ARFGEF2, ARFIP1, ARFIP2, ARFRP1, ARGLU1, ARHGAP22, ARHGAP24, ARHGAP27,
ARHGAP28, ARHGAP30, ARHGAP31-AS1, ARHGAP40, ARHGAP42, ARHGAP44, ARHGAP45, ARHGAP6, ARHGDIA, ARHGEF1, ARHGEF2, ARHGEF28, ARHGEF3, ARHGEF37, ARHGEF4, ARHGEF4-AS1, ARHGEF6, ARHGEF7-AS2, ARID1A, ARID1B, ARID2, ARID3A, ARID4A, ARID4B, ARIH2,
ARL15, ARL4A, ARL6IP1, ARL6IP4, ARL6IP6, ARL8A, ARL8B, ARMC10, ARMC5, ARMC6, ARNT, ARPC1A, ARPC1B, ARPC3, ARPC5L, ARPP19, ARRB1, ARRDC3, ARSD, ARSK, ARV1, ARVCF, ASAH1, ASB6, ASCC1,
ASCC2, ASCL2, ASF1B, ASH1L, ASIC1, ASIC3, ASL, ASNS, ASNSD1, ASRGL1, ASXL1, ATAD2, ATAD3A, ATAD3B, ATAT1, ATF1, ATF2, ATF3, ATF4, ATF5, ATF6, ATF6-DT, ATF7IP2, ATG12, ATG13,
ATG16L1, ATG16L2, ATG5, ATG9A, ATIC, ATL1, ATM, ATN1, ATOH8, ATOX1, ATP10A, ATP11A, ATP13A4, ATP1A1-AS1, ATP1B3, ATP23, ATP2A1-AS1, ATP2B1, ATP2B1-AS1, ATP2C1, ATP5F1B, ATP5F1E, ATP5MC2, ATP5MF, ATP5MF-PTCD1,
ATP5MG, ATP5PD, ATP5PF, ATP5PO, ATP6AP1, ATP6AP1-DT, ATP6V0B, ATP6V0C, ATP6V0E1, ATP6V0E2, ATP6V0E2-AS1, ATP6V1D, ATP8B1, ATP8B1-AS1, ATPAF2, ATRAID, ATXN1, ATXN1L, ATXN2, ATXN2L, ATXN3, AUH, AURKA, AURKAIP1, AURKB,
AVPR1B, AVPR1B-DT, AVPR2, AXDND1, AZI2, AZIN1, B2M, B3GALNT2, B3GALT4, B3GALT6, B3GNT5, B3GNT8, B3GNT9, B4GALT1, B4GALT1-AS1, B4GALT4, B4GALT6, B4GAT1, B4GAT1-DT, BABAM2, BAG6, BAIAP2, BAIAP2-DT, BANF1, BAP1,
BASP1, BATF, BATF2, BAX, BAZ1A, BAZ1B, BBC3, BBIP1, BBS1, BBS10, BBS4, BCAP29, BCAR1, BCAR3, BCAS3, BCCIP, BCKDHA, BCKDK, BCL10, BCL2L1, BCL3, BCL7A, BCLAF1, BCORL1, BCR,
BCRP2, BCRP4, BCRP8, BDNF, BDNF-AS, BECN1, BEND7, BEST4, BET1, BET1L, BFAR, BFSP1, BHLHE40, BHLHE40-AS1, BICD1, BICD1-AS1, BICRAL, BIN1, BIN3, BIRC2, BIRC5, BIRC6, BIRC7, BIVM, BKGD,
BLCAP, BLK, BLNK, BLOC1S5, BLOC1S5-TXNDC5, BLOC1S6, BLTP3A, BLVRB, BMP1, BMP2K, BMP2K-DT, BMP6, BMP8A, BMP8B, BMS1, BNIP2, BOD1L1, BOLA1, BORA, BORCS7, BORCS8, BPGM, BPHL, BRAF, BRAP,
BRCA1, BRCA2, BRD1, BRD2, BRD8, BRF1, BRI3, BRI3BP, BRICD5, BRIX1, BRMS1, BRPF3, BRWD1, BSG, BST1, BTAF1, BTBD1, BTBD10, BTD, BTF3, BTG1, BTG3, BTK, BTN2A2, BTNL12P,
BUB1, BUB3, BUD13, BUD13-DT, BUD23, BX284668.6, C10orf67, C11orf24, C11orf71, C11orf98, C12orf57, C12orf60, C12orf76, C14orf39, C15orf40, C15orf61, C16orf95, C16orf95-DT, C17orf75, C19orf12, C19orf25, C19orf38, C19orf48P, C19orf53, C19orf73,
C1D, C1GALT1C1, C1orf167, C1orf174, C1orf21, C1orf21-DT, C1orf35, C1orf50, C1orf52, C1orf56, C1QL3, C1QTNF6, C21orf58, C22orf39, C2CD2, C2CD2L, C2orf42, C2orf68, C2orf92, C3orf18, C3orf38, C4orf33, C4orf36, C5orf34, C6orf47,
C6orf52, C6orf62, C7orf25, C8orf76, C9, C9orf78, CA5B, CA7, CA8, CAAP1, CAB39L, CABIN1, CABLES1, CACNA1E, CACNB3, CACNG4, CACYBP, CAD, CAGE1, CALB1, CALB2, CALCRL, CALD1, CALHM6, CALM1,
CALM2, CALR, CALU, CAMK2D, CAMK2N1, CAMK2N2, CAMLG, CANX, CAPG, CAPN7, CAPRIN1, CAPZA1, CAPZB, CARD11, CARD19, CARD8, CARD8-AS1, CARF, CARS2, CASC3, CASD1, CASP3, CASP8, CASP8AP2, CASP9,
CAST, CASTOR3P, CAT, CATIP, CATSPERD, CAV1, CAV2, CAV2-DT, CBFB, CBLL1, CBR3-AS1, CBX1, CBX3, CBX3P2, CC2D1B, CC2D2B, CCDC106, CCDC107, CCDC112, CCDC116, CCDC12, CCDC121, CCDC127, CCDC137, CCDC138,
CCDC144CP, CCDC146, CCDC148, CCDC15, CCDC157, CCDC163, CCDC174, CCDC18, CCDC187, CCDC191, CCDC25, CCDC27, CCDC28A, CCDC28A-AS1, CCDC38, CCDC40, CCDC43, CCDC47, CCDC59, CCDC6, CCDC69, CCDC7, CCDC78, CCDC83, CCDC87,
CCDC88C, CCDC88C-DT, CCDC90B, CCDC91, CCDC92, CCDC92B, CCDC97, CCL18, CCL25, CCL3-AS1, CCM2, CCNC, CCND1, CCND3, CCNE1, CCNE2, CCNG1, CCNI, CCNI2, CCNJ, CCNJL, CCNL1, CCNT1, CCNYL6, CCS,
CCSAP, CCT2, CCT3, CCT4, CCT6B, CCT6P2, CCT7, CCT8, CCZ1B, CD101-AS1, CD22, CD247, CD320, CD40, CD44, CD46P1, CD53, CD55, CD58, CD6, CD68, CD69, CD8A, CD99, CD99P1,
CDADC1, CDC123, CDC25C, CDC26, CDC27, CDC37, CDC37L1, CDC37L1-DT, CDC42, CDC42EP4, CDC45, CDC6, CDC73, CDCA2, CDCA4, CDCA5, CDCA7L, CDCA8, CDH20, CDK10, CDK11A, CDK12, CDK13, CDK18, CDK4,
CDK5RAP1, CDK5RAP2, CDK6, CDK6-AS1, CDK7, CDKL3, CDKN1C, CDKN2A, CDKN2AIP, CDKN2B-AS1, CDKN2C, CDKN3, CDR2, CDV3, CDYL, CDYL2, CEACAM21, CEBPA, CEBPA-DT, CEBPB-AS1, CELF1, CELF6, CELSR3, CEMP1, CENATAC,
CENPK, CENPM, CENPN, CENPO, CENPP, CENPT, CENPU, CEP120, CEP131, CEP135, CEP295, CEP350, CEP57, CEP76, CEP83, CEP83-DT, CEP85, CEP89, CEP95, CERS5, CERS6, CERT1, CES4A, CETN3, CETN3-AS1,
CFAP144, CFAP20, CFAP263, CFAP276, CFAP36, CFAP418, CFAP418-AS1, CFAP57, CFAP97, CFAP99, CFL1, CFLAR, CFTR, CGGBP1, CHAC2, CHAF1B, CHAMP1, CHCHD2P1, CHCHD7, CHD2, CHD4, CHD7, CHD8, CHDH, CHFR,
CHIA, CHID1, CHL1, CHLSN, CHMP1B, CHMP2A, CHMP4A, CHMP4C, CHMP7, CHN1, CHORDC1, CHRAC1, CHRDL2, CHRM2, CHRNA4, CHST12, CHST13, CHST2, CHTF8, CHTOP, CHURC1, CHURC1-FNTB, CIBAR1, CIBAR1-DT, CIC,
CIDECP1, CIITA, CILK1, CIMIP6, CIP2A, CIRBP, CISD2, CISD3, CIT, CITED2, CKAP5, CKMT2-AS1, CKS2, CLASP1, CLASP2, CLBA1, CLCN3, CLCN6, CLDN14-AS1, CLDN3, CLDN4, CLDND1, CLEC17A, CLEC2L, CLEC4OP,
CLHC1, CLIC4, CLINT1, CLIP4, CLK3, CLMB, CLNS1A, CLOCK, CLP1, CLPTM1, CLSPN, CLTA, CLTC, CLTCL1, CLU, CMBL, CMC1, CMC2, CMIP, CMPK2, CMTM3, CMTR1, CNBD2, CNGB1, CNIH2,
CNIH3, CNIH3-AS2, CNIH4, CNKSR3, CNOT1, CNOT2, CNOT4, CNOT6, CNOT7, CNPPD1, CNPY1, CNPY2, CNPY3, CNPY4, CNST, CNTD1, CNTNAP2, CNTNAP3C, CNTRL, COA1, COA3, COA6, COA6-AS1, COA7, COBLL1,
COG2, COG3, COG4, COG5, COL15A1, COL22A1, COL4A1, COL6A4P1, COL8A2, COL9A2, COLGALT1, COMMD1, COMMD2, COMMD5, COMMD6, COMT, COP1, COPB2, COPB2-DT, COPE, COPG1, COPS4, COPS7A, COPZ1, COQ4,
COQ5, COQ6, COQ7, COQ7-DT, CORIN, CORO1A, CORO1C, CORO2B, CORO7, COTL1, COX10, COX10-DT, COX14, COX15, COX16, COX17, COX18, COX20, COX4I1, COX5A, COX7A2L, COX7C, COX8A, COXFA4, CPAMD8,
CPAP, CPEB1, CPEB4, CPLANE1, CPM, CPNE1, CPNE2, CPNE7, CPT1A, CR1, CR1L, CR2, CRACD, CRAT, CREB1, CREB3L4, CREBBP, CREBZF, CRELD1, CRIP1, CRKL, CRLS1, CROCCP2, CRTAP, CRY2,
CRYBB2P1, CRYBG3, CRYGN, CRYZL1, CS, CSDE1, CSF1, CSGALNACT1, CSGALNACT2, CSGALNACT2-DT, CSK, CSKMT, CSNK1A1, CSNK2B, CSRNP1, CSRNP2, CSTB, CSTF1, CSTF2, CSTF2T, CTBP1, CTBP1-DT, CTBP2, CTC1, CTDNEP1,
CTDSPL2, CTH, CTHRC1, CTNNA1, CTNNB1, CTNNBIP1, CTNND2, CTPS2, CTSC, CTSH, CTTN, CTTNBP2NL, CTU1, CUL7, CUTA, CUTC, CWC15, CWC25, CXCR4, CXXC4, CXXC5, CYB561, CYB561A3, CYB561D1, CYB5B,
CYB5D1, CYB5D2, CYBA, CYBC1, CYCS, CYFIP1, CYP20A1, CYP26A1, CYP39A1, CYP4V2, CYP4X1, CYP51A1, CYP51A1-AS1, CYREN, CYRIB, CYTH2, CYTIP, CZIB, CZIB-DT, DAB1, DAB2, DACT1, DAD1, DAG1, DALRD3,
DANCR, DAP, DAPK1, DAPK3, DAZAP2, DBF4, DBNDD2, DBP, DBT, DCAF10, DCAF13, DCAF15, DCAF16, DCAF17, DCAF4, DCAF6, DCAF7, DCAF8, DCAKD, DCK, DCLRE1B, DCP1A, DCP1B, DCP2, DCPH1,
DCTD, DCTN1, DCTN5, DCUN1D4, DDAH2, DDB2, DDC, DDHD2, DDIT3, DDIT4, DDOST, DDRGK1, DDX1, DDX10, DDX17, DDX18, DDX19A, DDX19A-DT, DDX19B, DDX20, DDX21, DDX25, DDX27, DDX31, DDX39B,
DDX39B-AS1, DDX3X, DDX42, DDX49, DDX5, DDX50, DDX55, DDX56, DDX60L, DECR2, DEDD2, DEF6, DELE1, DENND10, DENND2A, DENND4A, DENR, DEPDC5, DERL1, DESI1, DESI2, DFFA, DGAT1, DGCR2, DGCR6L,
DGCR8, DGKB, DGKH, DGKQ, DGKZ, DGUOK, DHCR7, DHCR7-DT, DHDDS, DHDH, DHH-AS1, DHPS, DHRS13, DHRS3, DHRS7, DHX30, DHX37, DHX40, DHX9, DIABLO, DIAPH3, DICER1, DICER1-AS1, DIMT1, DIP2A,
DIPK2A, DISC1, DIXDC1, DLAT, DLEU2, DLGAP2, DLL4, DLX1, DMAP1, DMGDH, DMPK, DMRT1, DMRTA2, DMXL1, DMXL2, DNA2, DNAAF10, DNAAF19, DNAAF9, DNAH10, DNAH14, DNAH9, DNAI4, DNAJA1, DNAJA2,
DNAJA2-DT, DNAJA3, DNAJB1, DNAJB12, DNAJB14, DNAJB2, DNAJB4, DNAJB9, DNAJC10, DNAJC11, DNAJC13, DNAJC14, DNAJC16, DNAJC2, DNAJC25, DNAJC25-GNG10, DNAJC27, DNAJC27-AS1, DNAJC3, DNAJC3-DT, DNAJC5, DNAJC7, DNAJC8, DNAJC9-AS1, DNASE2,
DNHD1, DNM1, DNM2, DNMT1, DNPH1, DNTTIP2, DOCK7, DOCK7-DT, DOHH, DOK5, DOLK, DONSON, DPAGT1, DPF1, DPF3, DPH3, DPH5, DPH5-DT, DPH6, DPH6-DT, DPH7, DPM1, DPP4, DPP7, DPP9,
DPY19L1, DPY19L2P2, DPY19L2P4, DPY19L3, DPY19L3-DT, DPY19L4, DPY30, DPYS, DR1, DRAM1, DRC10, DRC5, DRC9, DRD1, DRGX, DST, DSTN, DSTYK, DTD1, DTD2, DTL, DTWD2, DTX3L, DUS3L, DUS4L,
DUSP1, DUSP11, DUSP2, DUSP22, DUSP4, DUSP6, DUT, DUX4L17, DUX4L18, DUX4L34, DVL1, DYNC1LI2, DYNC1LI2-DT, DYNC2I1, DYNC2I2, DYNC2LI1, DYNLL1, DYNLT1, DYNLT2, DYNLT2B, DYRK1A, DYRK1B, DYRK2, DYSF, DZANK1,
DZIP1, DZIP3, E2F3, E2F8, EAF2, EAPP, EARS2, EBAG9, EBF1, EBF4, EBNA1BP2, ECE1, ECH1, ECHDC1, ECHDC2, EDARADD, EDEM1, EDF1, EDIL3, EDN1, EDN3, EEA1, EED, EEF1A1, EEF1A1P23,
EEF1AKMT1, EEF1AKMT2, EEF1AKMT3, EEF1B2, EEF1D, EEF1G, EEF2, EEF2K, EEPD1, EFCAB13, EFCAB7, EFCAB8, EFHD1, EFHD2, EFL1, EFNA3, EFNB2, EFR3A, EFR3B, EFTUD2, EGFL7, EGLN3, EGR2, EGR4, EHBP1L1,
EHD1, EHD2, EHHADH, EHMT1, EID2B, EIF1, EIF1AD, EIF1AX, EIF1B, EIF2A, EIF2AK3, EIF2AK3-DT, EIF2B1, EIF2B3, EIF2B4, EIF2D, EIF2S1, EIF2S2, EIF3A, EIF3B, EIF3D, EIF3H, EIF3J-DT, EIF3K, EIF3L,
EIF3M, EIF4A1, EIF4A2, EIF4A3, EIF4E1B, EIF4E2, EIF4EBP3, EIF4ENIF1, EIF4G2, EIF4H, EIF5B, ELAC1, ELAC2, ELAPOR1, ELF1, ELFN2, ELK4, ELL, ELL2, ELL3, ELMO1, ELMOD3, ELN-AS1, ELOA, ELOA-AS1,
ELOB, ELOC, ELOVL1, ELOVL3, ELOVL7, ELP2, ELP5, ELP6, EMC1, EMC1-AS1, EMC10, EMC3, EMC6, EMC7, EMC8, EMG1, EMG1-1, EMILIN2, EML2, EML2-AS1, EMP3, EMSY, EMSY-DT, ENC1, ENKUR,
ENO1, ENO1-AS1, ENSA, ENSG00000004866, ENSG00000064489, ENSG00000103472, ENSG00000105793, ENSG00000105889, ENSG00000111850, ENSG00000112541, ENSG00000115239, ENSG00000120709, ENSG00000124593, ENSG00000137843, ENSG00000139323, ENSG00000141858, ENSG00000141979, ENSG00000144455, ENSG00000144785, ENSG00000152926, ENSG00000158747, ENSG00000159239, ENSG00000162685, ENSG00000164053, ENSG00000166984,
ENSG00000167774, ENSG00000167807, ENSG00000168852, ENSG00000169093, ENSG00000171570, ENSG00000174840, ENSG00000176700, ENSG00000178882, ENSG00000180385, ENSG00000181222, ENSG00000183688, ENSG00000185168, ENSG00000185960, ENSG00000187172, ENSG00000188002, ENSG00000188280, ENSG00000196295, ENSG00000196826, ENSG00000197536, ENSG00000197912, ENSG00000197943, ENSG00000199878, ENSG00000200084, ENSG00000203546, ENSG00000203761,
ENSG00000204055, ENSG00000204060, ENSG00000204121, ENSG00000204709, ENSG00000205464, ENSG00000206145, ENSG00000206417, ENSG00000206828, ENSG00000211678, ENSG00000212127, ENSG00000213160, ENSG00000214204, ENSG00000214369, ENSG00000214439, ENSG00000214796, ENSG00000215057, ENSG00000215154, ENSG00000215156, ENSG00000215158, ENSG00000216775, ENSG00000217801, ENSG00000223473, ENSG00000223478, ENSG00000223519, ENSG00000223612,
ENSG00000223635, ENSG00000223653, ENSG00000223725, ENSG00000223745, ENSG00000223813, ENSG00000224032, ENSG00000224157, ENSG00000224167, ENSG00000224321, ENSG00000224465, ENSG00000224467, ENSG00000224505, ENSG00000224864, ENSG00000224897, ENSG00000224971, ENSG00000225046, ENSG00000225173, ENSG00000225264, ENSG00000225334, ENSG00000225511, ENSG00000225513, ENSG00000225558, ENSG00000225681, ENSG00000225741, ENSG00000225806,
ENSG00000225813, ENSG00000225850, ENSG00000225969, ENSG00000226314, ENSG00000226400, ENSG00000226419, ENSG00000226810, ENSG00000226819, ENSG00000226944, ENSG00000227036, ENSG00000227110, ENSG00000227398, ENSG00000227540, ENSG00000227543, ENSG00000227775, ENSG00000228043, ENSG00000228161, ENSG00000228175, ENSG00000228265, ENSG00000228292, ENSG00000228293, ENSG00000228322, ENSG00000228327, ENSG00000228350, ENSG00000228360,
ENSG00000228393, ENSG00000228404, ENSG00000228407, ENSG00000228432, ENSG00000228624, ENSG00000228791, ENSG00000229299, ENSG00000229388, ENSG00000229486, ENSG00000229658, ENSG00000229715, ENSG00000229782, ENSG00000229786, ENSG00000229921, ENSG00000229931, ENSG00000229970, ENSG00000229989, ENSG00000230021, ENSG00000230056, ENSG00000230124, ENSG00000230185, ENSG00000230310, ENSG00000230530, ENSG00000230658, ENSG00000230832,
ENSG00000230860, ENSG00000230910, ENSG00000230955, ENSG00000231084, ENSG00000231154, ENSG00000231397, ENSG00000231409, ENSG00000231441, ENSG00000231584, ENSG00000231770, ENSG00000231802, ENSG00000231931, ENSG00000232022, ENSG00000232065, ENSG00000232098, ENSG00000232101, ENSG00000232480, ENSG00000232668, ENSG00000232756, ENSG00000233008, ENSG00000233246, ENSG00000233270, ENSG00000233396, ENSG00000233547, ENSG00000233594,
ENSG00000233691, ENSG00000233766, ENSG00000233797, ENSG00000233902, ENSG00000234282, ENSG00000234350, ENSG00000234509, ENSG00000234565, ENSG00000234816, ENSG00000235013, ENSG00000235058, ENSG00000235084, ENSG00000235108, ENSG00000235151, ENSG00000235333, ENSG00000235371, ENSG00000235647, ENSG00000235910, ENSG00000235924, ENSG00000235944, ENSG00000236021, ENSG00000236200, ENSG00000236269, ENSG00000236514, ENSG00000236643,
ENSG00000237004, ENSG00000237054, ENSG00000237279, ENSG00000237298, ENSG00000237301, ENSG00000237517, ENSG00000237643, ENSG00000237753, ENSG00000237786, ENSG00000237882, ENSG00000237945, ENSG00000238287, ENSG00000239293, ENSG00000239405, ENSG00000239523, ENSG00000239719, ENSG00000239969, ENSG00000240328, ENSG00000240416, ENSG00000240429, ENSG00000240790, ENSG00000242154, ENSG00000242736, ENSG00000242915, ENSG00000243479,
ENSG00000244239, ENSG00000244513, ENSG00000244649, ENSG00000244879, ENSG00000245281, ENSG00000245322, ENSG00000245904, ENSG00000246560, ENSG00000246889, ENSG00000247324, ENSG00000248092, ENSG00000248121, ENSG00000248235, ENSG00000248334, ENSG00000248668, ENSG00000248925, ENSG00000248993, ENSG00000249085, ENSG00000249149, ENSG00000249240, ENSG00000249494, ENSG00000249572, ENSG00000249650, ENSG00000249740, ENSG00000249779,
ENSG00000249898, ENSG00000249930, ENSG00000250061, ENSG00000250159, ENSG00000250222, ENSG00000250299, ENSG00000250666, ENSG00000250692, ENSG00000251107, ENSG00000251298, ENSG00000251345, ENSG00000251450, ENSG00000251508, ENSG00000251535, ENSG00000251666, ENSG00000253126, ENSG00000253258, ENSG00000253320, ENSG00000253455, ENSG00000253535, ENSG00000253549, ENSG00000253552, ENSG00000253603, ENSG00000253683, ENSG00000253695,
ENSG00000253720, ENSG00000253794, ENSG00000253874, ENSG00000253963, ENSG00000254027, ENSG00000254114, ENSG00000254610, ENSG00000254678, ENSG00000254712, ENSG00000254732, ENSG00000254762, ENSG00000254779, ENSG00000255027, ENSG00000255073, ENSG00000255145, ENSG00000255198, ENSG00000255234, ENSG00000255254, ENSG00000255292, ENSG00000255313, ENSG00000255318, ENSG00000255354, ENSG00000255432, ENSG00000255439, ENSG00000255465,
ENSG00000255507, ENSG00000255513, ENSG00000255518, ENSG00000255563, ENSG00000255568, ENSG00000255663, ENSG00000255864, ENSG00000256073, ENSG00000256100, ENSG00000256206, ENSG00000256248, ENSG00000256377, ENSG00000256646, ENSG00000256825, ENSG00000256851, ENSG00000256861, ENSG00000256950, ENSG00000256966, ENSG00000257052, ENSG00000257303, ENSG00000257327, ENSG00000257341, ENSG00000257359, ENSG00000257379, ENSG00000257433
